Gene list: GOBP_RIBONUCLEOSIDE_METABOLIC_PROCESS
Species: Homo sapiens
Database: MSigDB 2026.2.Hs, GO biological process
Description: ribonucleoside metabolic process
Exact source: GO:0009119

Members (28):
ACP3, ADA, ADA2, ADI1, ADK, AHCY, AHCYL1, AHCYL2, APIP, BLOC1S6, CDA, DGUOK, ENOPH1, ENPP4, GNMT, HPRT1, MAPDA, MRI1, MTAP, MTRR, NT5C1A, NT5C1B, PGM2, PNP, PRTFDC1,
UPP1, UPP2, XDH
